# nuclear morphology: abnormal

Organism: Candida albicans SC5314
Source: Candida Genome Database phenotype annotations

The size, shape, or appearance of the nucleus.

Genes whose perturbation gives this phenotype (2):
- MYO2 (myosin 2): null, homozygous diploid, classical genetics PMID:12583918
- RAD54 (DNA-dependent ATPase): null, homozygous diploid, classical genetics PMID:21951709
